aminoacylase activity
Canis lupus familiaris, Gene Ontology annotations

Catalysis of the reaction: an N-acyl-L-amino acid + H2O = a carboxylate + an L-amino acid.

Identifier: GO:0004046
Parent terms: is a hydrolase activity, acting on carbon-nitrogen (but not peptide) bonds, in linear amides
Aspect: molecular function
Evidence codes: IBA biological aspect of ancestor; IEA electronic annotation

Genes annotated directly (3):
- ABHD14A (abhydrolase domain containing 14A): enables, IEA; IBA
- CAT (catalase): enables, IEA
- PM20D1 (peptidase M20 domain containing 1): enables, IEA
